# FERD3L (Fer3 like bHLH transcription factor)

Organism: Homo sapiens
Source: ChEA3 tissue library, ovary
Content: genes co-expressed with the factor in samples of this tissue

Co-expressed genes (300):
CTD-2613O8.1, CRYGFP, AC062016.1, AGGF1P7, OR8K2P, ROBO2P1, FAM197Y4, RP11-529I21.2, RP11-317P15.6, CTD-2272G21.1, MTCO1P52, AC003958.6, DDX43P2, RP11-296L22.7, RBMY1HP, PNPT1P2, REXO1L5P, RP11-274E7.1, OR5BN1P, CTD-2351A8.1, CTD-2007F2.1, KIRREL3, RP11-69A21.2, KRTAP13-6P, RP11-810H18.1,
CTD-2335L22.6, TRIM60P15, RP11-215I16.1, AC138647.1, RP11-93B21.1, RP11-185O21.1, RP11-747I9.1, CTD-2355J17.2, UBE2V1P12, RP11-432M8.20, AARS1P1, RP11-432M8.10, RP11-435I3.1, RP11-309H21.4, AC073464.6, FAM166AP2, KRTAP13-5P, AC018693.5, OR51A3P, RP11-432M8.6, RP11-432M8.14, IGHVII-43-1D, RP1-43O17.1, XXBAC-BPG13B8.11, RP11-864N7.1,
MARK2P10, MTND3P8, COX5BP8, RP11-12P19.2, DISP3, RP11-134N8.2, RP11-111G20.3, OR4A44P, CTD-2026D23.1, IGKV3-34, SNRPGP16, ZDHHC20P3, RP11-87N24.1, ELL2P4, RP11-385N17.3, RP11-349A22.3, RP13-77O11.12, CACNA1G, RP11-379I19.2, MTND3P7, SLC2AXP1, CTD-2272G21.3, TOMM22P4, ACTR3BP5, IGHVIII-11-1,
RP11-463M14.1, IGKV3-25, RP11-78E6.1, RPS3AP17, IGKV2-19, FAM166AP5, TRMT112P5, KRTAP12-3, OR4E1, RP11-468N14.10, RAC1P8, OR8U8, MTND1P7, RP3-422G23.4, RP11-647P12.2, ARL5AP1, MTND5P4, RP11-118G23.4, UBL5P3, RP11-296C13.1, PGAM3P, RP11-419N10.6, RP4-775D17.1, RPL18AP17, RP11-421N10.1,
RP11-432M8.16, OR6C73P, OR5AC1, AC090955.5, RP11-1217F2.18, AC007253.1, RP5-945F2.1, RP11-63N3.2, MTND1P31, ARL2BPP6, CTC-258N23.3, C1QL1P1, VN1R104P, RP11-598F17.2, RP11-332E19.1, KRTAP4-4, MAS1LP1, CTD-2027G2.1, MTCO3P41, RP1-281E18.1, OR4R3P, HCFC2P1, RPF2P2, CTD-2022H16.1, OR10AF1P,
RFPL4AP5, MYH7B, RP11-379J13.1, RP11-291O7.1, ABHD17AP1, RP11-497J7.1, RBPJP2, TUBBP11, RP11-548K12.11, OR5W1P, RP11-955H22.4, RP11-500M10.1, LCN1P2, GS1-69O6.1, RP11-1299A16.1, CUX2P1, TXNL1P1, TCF23, RP11-443B9.1, ZYXP1, PGBD4P5, RP11-20E23.1, AC135999.2, RPS27AP14, RPS29P26,
CTD-3051L14.14, RP11-279O22.1, RP11-408E1.1, ELL2P2, RP11-790I12.3, OR5D15P, RP11-736K12.1, IGHV3-50, CTD-3073N11.5, RP5-1004I9.2, CTD-2302A16.2, RP11-321E2.12, MTND2P15, AP000403.3, AC103563.6, AP000567.27, KATNBL1P4, RP11-228O6.2, PGBD4P4, IGKV1-35, AC011233.2, RP3-492P14.2, RP4-630C24.1, MTCO3P30, RP3-437C15.2,
FECHP1, RP11-384D10.1, MTCYBP31, VN1R31P, AC018880.1, RP11-693I21.1, IGHVII-1-1, RP11-363E6.1, LL22NC03-23C6.15, CTD-2616J11.15, RP11-700E23.3, AC000362.1, KRTAP19-9P, MRPS17P3, SOCS5P1, NUP58P1, CTD-2151L9.2, RP11-521D12.4, DPPA5, RP11-578F21.13, DPRXP7, RNF138P2, HMGB3P16, RP11-132E11.3, RP11-432M8.21,
MTND4LP2, CTC-360J11.5, RP11-174C7.1, OR5G4P, RP11-463J7.1, RP11-341A22.1, RP11-89K18.1, TUBB4BP4, DUX4L33, RP11-235G24.2, FRG2GP, RP11-1037D22.1, RP11-169E6.3, CYCSP53, RP11-366N18.2, IGLJ6, VN1R36P, MTND4P17, OR5BR1P, OR4A9P, CYCSP22, TRAV15, CYP2C44, RP1-81D8.6, RP11-2L13.1,
OR7A18P, WARS2P1, RP11-61K20.1, ELOBP3, RPL31P53, LL22NC03-84E4.13, AC092601.1, RP11-93K22.7, RP13-278H16.2, RP11-12N13.2, CST2P1, RP11-438F14.10, RP11-73B8.3, DOC2B, MTATP6P18, RP11-960H2.1, FAM8A5P, RAET1M, RP11-163I18.2, TRIM60P16, RP4-657M3.2, OR5BM1P, RP11-107P7.2, RP5-905H7.7, CTB-83J4.3,
RP11-560L11.1, IGKV2-23, RP11-20I6.1, MTND4LP18, RP11-98P2.1, PPIAP17, RP11-598O8.1, RP11-134C1.1, RP11-185J20.2, HNRNPDP2, IGLVIV-66-1, RP11-654C22.1, RP11-627K11.5, RP11-467I20.4, RP1-253B10.2, MAS1LP2, OR5B15P, RP11-89C3.2, RP11-393B14.2, DCHS1, RP11-286H14.1, RPP40P1, VN1R28P, RP11-121C1.1, KRTAP19-10P,
OR5AL2P, RP13-359K18.1, RP5-1125M8.3, RP4-655C5.7, OR6C7P, MTND5P22, RP11-275O18.1, RP11-158O16.1, CTA-125H2.3, RFC3P1, PIGQP1, RP11-375D13.1, RP11-183E24.1, HLA-DQB3, RP11-492L8.1, CTD-2062O1.1, RP3-416J7.1, RP11-541H12.1, RP5-964H19.4, TTC39CP1, OR52E1, RP11-683L23.6, RP11-1O2.2, RPL7AP13, LCE1A
